Organism: Mus musculus
Source: MSigDB 2026.2.Mm, GO biological process

Members (31):
Dnajc15, Dnajc19, Dnlz, Gm4984, Grpel1, Grpel2, Hsp90aa1, Hspa4, Mpc1, Mpc2, Pam16, Romo1, Samm50, Sfxn1, Sfxn2, Sfxn3, Slc25a38, Timm17a, Timm17b, Timm21, Timm23, Timm44, Timm50, Tomm20, Tomm20l,
Tomm22, Tomm34, Tomm40, Tomm40l, Tomm7, Tomm70a

Gene list: GOBP_IMPORT_INTO_THE_MITOCHONDRION
import into the mitochondrion
Exact source: GO:0170036
